Organism: Homo sapiens
Source: Harmonizome dataset Pathway Commons Protein-Protein Interactions
Set type: interacting protein
Association: protein-protein associations from low-throughput or high-throughput protein-protein interaction data
Measurement: association by data aggregation

Genes (7):
- HDAC1 (histone deacetylase 1)
- MAGEF1 (MAGE family member F1)
- NRF1 (nuclear respiratory factor 1)
- MAGEA1 (MAGE family member A1)
- EID2 (EP300 interacting inhibitor of differentiation 2)
- EEF1G (eukaryotic translation elongation factor 1 gamma)
- NDN (necdin, MAGE family member)

Gene set: EID2B
EP300 interacting inhibitor of differentiation 2B.  (NCBI Entrez Gene Database, 126272)
Link: http://www.ncbi.nlm.nih.gov/gene/126272
